GO term: poly(A)+ mRNA export from nucleus
Species: Xenopus tropicalis
Database: Gene Ontology annotations
Description: The directed movement of poly(A)+ mRNA out of the nucleus into the cytoplasm.
Identifier: GO:0016973
Synonyms: poly(A) mRNA export from nucleus; poly(A)+ mRNA export from cell nucleus; poly(A)+ mRNA export out of nucleus; poly(A)+ mRNA transport from nucleus to cytoplasm; poly(A)+ mRNA-nucleus export
Parent terms: is a mRNA export from nucleus
Aspect: biological process
Evidence codes: IBA biological aspect of ancestor; IEA electronic annotation

Genes annotated directly (1):
- gle1 (GLE1, RNA export mediator): acts upstream of or within, IEA | involved in, IBA

Genes annotated directly: involved in, IBA (13):
poldip3, nxt2, sarnp, nup133, ddx25, pcid2, ddx19b, zc3h11a, LOC100490733, nup93, iws1, eny2, nxf1
